Organism: Dictyostelium discoideum
Source: Gene Ontology annotations
Aspect: biological process
Evidence codes: IBA biological aspect of ancestor

Genes annotated directly: involved in, IBA (8):
- DDB_G0276255 (hypothetical protein)
- DDB_G0290181 (HAT repeat-containing protein)
- esf2 (RNA-binding region RNP-1 domain-containing protein)
- rcl1 (RNA 3'-terminal phosphate cyclase family protein)
- utp13 (U3 small nucleolar ribonucleoprotein)
- utp18 (U3 small nucleolar ribonucleoprotein)
- utp20 (DRIM domain-containing protein)
- utp23 (FCF1 family protein)

GO term: endonucleolytic cleavage in 5'-ETS of tricistronic rRNA transcript (SSU-rRNA, 5.8S rRNA, LSU-rRNA)
Endonucleolytic cleavage within the 5'-External Transcribed Spacer (ETS) of a tricistronic rRNA transcript that contains the Small Subunit (SSU) rRNA, the 5.8S rRNA, and the Large Subunit (LSU) rRNA in that order from 5' to 3' along the primary transcript. Endonucleolytic cleavage within the 5'-ETS of the pre-RNA is conserved as one of the early steps of rRNA processing in all eukaryotes, but the specific position of cleavage is variable.
Identifier: GO:0000480
Parent terms: is a endonucleolytic cleavage of tricistronic rRNA transcript (SSU-rRNA, 5.8S rRNA, LSU-rRNA); part of maturation of SSU-rRNA from tricistronic rRNA transcript (SSU-rRNA, 5.8S rRNA, LSU-rRNA)
